Organism: Mus musculus
Source: Enrichr library ENCODE Histone Modifications 2015
Set type: genes marked by a histone modification in a cell type, from ChIP-seq
Resource: http://genome.ucsc.edu/ENCODE/downloads.html

Genes (2000):
0610040B10Rik, 1110006O24Rik, 1110020A21Rik, 1110038F14Rik, 1110059E24Rik, 1700003G18Rik, 1700017G19Rik, 1700056E22Rik, 1700120C14Rik, 1810012K16Rik, 1810014B01Rik, 1810030O07Rik, 1810044D09Rik, 1810055G02Rik, 2010109A12Rik, 2010204K13Rik, 2210016L21Rik, 2310001K24Rik, 2310010J17Rik, 2310033P09Rik, 2410002F23Rik, 2610008E11Rik, 2610306M01Rik, 2810025M15Rik, 2900060B14Rik,
3110021A11Rik, 3110040N11Rik, 3830408C21Rik, 4632415L05Rik, 4632427E13Rik, 4921536K21Rik, 4930412C18Rik, 4930429F24Rik, 4930455D15Rik, 4930520O04Rik, 4930522O17Rik, 4930539J05Rik, 4930549G23Rik, 4930555B11Rik, 4930578N18Rik, 4930593A02Rik, 4931440J10Rik, 4933404O12Rik, 4933405D12Rik, 4933431E20Rik, 4933433G15Rik, 6230400D17Rik, 9230112J17Rik, 9230116N13Rik, 9330151L19Rik,
9430038I01Rik, A230056P14Rik, A730008H23Rik, A930007I19Rik, A930015D03Rik, AA414768, AA543186, Aar2, Aars2, Aarsd1, Abcb10, Abcb7, Abcf1, Abhd11, Abhd16a, Abi3, Abl1, Abl2, Abraxas1, Abt1, Acap3, Accs, Aco1, Acot13, Acot2,
Acox1, Acp6, Actg1, Actr1a, Actr1b, Actr5, Actr6, Acyp2, Adamts3, Adat2, Adat3, Adck1, Adcy9, Adgrl1, Adgrv1, Adnp2, Adprs, Adsl, Aff3, Agbl3, Agfg1, Agk, Agpat2, Ahcyl1, Ahdc1,
Ahsa2, AI467606, Aimp1, Aimp2, Akap7, Akap8, Akirin2, Akr1b10, Akt1s1, Aldh16a1, Aldh3a2, Aldh4a1, Aldh9a1, Alg12, Alg13, Alg14, Alg2, Alg9, Alpk1, Amer1, Ammecr1, Ammecr1l, Anapc15, Anapc7, Ankrd26,
Ankrd9, Ankzf1, Antxr2, Anxa11, Anxa6, Ap1g1, Ap1g2, Ap1m1, Ap3m1, Ap4e1, Ap4s1, Ap5b1, Apbb3, Apc, Hap1, Aplp2, Apool, Aptx, Aqp11, Arcn1, Arf3, Arfip1, Arhgap15, Arhgap15os, Arhgap25,
Arhgap33, Arhgap35, Arhgef39, Arl5a, Arl6ip4, Armc10, Armc6, Armh3, Arpc4, Arv1, Asb3, Asb7, Ascc1, Ash2l, Aspm, Atf2, Atf4, Atf6, Atf7, Atf7ip, Atg10, Atg101, Atg12, Atg4a, Atg4c,
Atl1, Atm, Atp11c, Atp13a1, Atp2c1, Atp5f1a, Atp5f1e, Atp5mc2, Atp5mj, Atp5mk, Atp5pd, Atp6ap2, Atp6v1e1, Atp6v1h, Atp7a, Atrx, Atxn1, AU019823, AU040320, AU041133, Aurkaip1, Avl9, AY074887, B130034C11Rik, B230208H11Rik,
B230217C12Rik, B3gat3, B3glct, B3gnt8, B4galt1, B4galt3, B930059L03Rik, Bag5, Bag6, Banf1, Batf, Baz2b, Bbs2, Bbs4, BC003331, BC005561, BC017158, BC017643, BC020402, BC023829, BC026590, BC027231, BC028528, BC030307, BC030867,
BC031361, BC037704, BC048403, BC048644, BC053749, BC055111, Bccip, Bckdha, Bckdk, Bcl2l1, Bcl2l11, Bcl2l2, Bdp1, Bfar, Bhlha15, Birc3, Bkgd, Bltp2, Blzf1, Bmi1, Bola1, Borcs6, Borcs7, Brd8, Brd9,
Brf1, Brk1, Brpf1, Brpf3, Btbd9, Btd, Btnl10, Bub3, Bysl, Bzw1, C1rl, C230035I16Rik, C2cd5, C330013E15Rik, C3ar1, C87436, C920006O11Rik, C920009B18Rik, C9orf72, Caap1, Cactin, Cad, Cage1, Calm1, Camta1,
Cap2, Capn10, Capn7, Caprin1, Caskin2, Casp8ap2, Cbll1, Cbr4, Cbx1, Cbx5, Cbx8, Ccar1, Ccdc107, Ccdc126, Ccdc138, Ccdc18, Ccdc22, Ccdc28b, Ccdc38, Ccdc61, Ccdc88a, Ccdc92, Ccdc97, Ccng1, Ccnh,
Ccnt1, Cct2, Cct4, Cd200r1, Cd200r3, Cd226, Cd37, Cd46, Cdc16, Cdc20, Cdc23, Cdc25a, Cdc37, Cdc37l1, Cdc7, Cdc73, Cdca4, Cdca5, Cdk1, Cdk17, Cdk2, Cdk20, Cdk5rap1, Cdkal1, Cdkl2,
Cdkl4, Cdkn1b, Cebpzos, Cenpk, Cenpm, Cenpn, Cenpo, Cenpp, Cenps, Cenpt, Cep162, Cep19, Cep20, Cep41, Cep57l1, Cep70, Cep72, Cep97, Cerk, Cetn3, Cetn4, Cfap119, Cfap77, Cfdp1, Chchd3,
Chd6, Chek1, Chm, Chuk, Churc1, Cipc, Ciz1, Ckap2, Cklf, Clasp1, Clasrp, Clcn4, Clcn7, Cldn34c1, Clec10a, Clec2d, Clk4, Cln8, Clpb, Clpx, Clspn, Cmss1, Cnbd2, Cnot11, Cnot3,
Cnot9, Cnpy4, Cnst, Cntrl, Coa3, Coa4, Coa7, Coa8, Cog3, Cog7, Coil, Commd1, Commd2, Commd6, Cope, Copg1, Copg2, Cops3, Cops6, Coq7, Coq9, Cox16, Cox17, Cox19, Cpeb2,
Cplane2, Cr1l, Crat, Crcp, Creld1, Crls1, Crtc1, Cse1l, Csnk1d, Cst3, Ctbs, Ctdsp2, Ctnna3, Ctnnd1, Ctps1, Ctr9, Ctsd, Ctse, Ctu1, Cul2, Cuta, Cwc22, Cwc27, Cwf19l1, Cyb561d1,
Cyb561d2, Cyb5b, Cyb5d2, Cyc1, Cyp20a1, Cyp4f13, Cyp51, D17H6S53E, D330023K18Rik, D5Ertd605e, Dag1, Daglb, Dapk3, Dcaf11, Dclre1a, Dcph1, Dcps, Dctn1, Dctn6, Dcun1d2, Ddit4, Ddt, Ddx1, Ddx11, Ddx31,
Ddx46, Dedd, Degs1, Dennd10, Dennd4a, Dennd4c, Denr, Dera, Dffb, Dgkd, Dhcr7, Dhfr, Dhodh, Dhrs13, Dhx30, Dhx33, Dhx34, Dhx36, Dhx37, Dhx38, Dhx57, Dhx9, Dis3, Dlat, Dlg1,
Dmac1, Dmac2l, Dmap1, Dmxl2, Dnaaf10, Dnaaf4, Dnajb4, Dnajb6, Dnajc11, Dnajc9, Dnph1, Dock11, Dok2, Dok3, Dolpp1, Dot1l, Dph6, Dpm1, Dpp4, Dpp8, Dpp9, Drg2, Dsn1, Dtd2, Dtx4,
Dus2, Dus4l, Dusp11, Dusp12, Dusp2, Dusp3, Dvl2, Dync1li1, Dync1li2, Dyrk2, E130304I02Rik, E130308A19Rik, E2f2, E2f6, E2f7, Eaf2, Ech1, Echdc1, Eci1, Edc3, Edc4, Eed, Eef1akmt2, Eef1b2, Eef1d,
Eef1e1, Eefsec, Eeig1, Ehd4, Eif2b2, Eif2s1, Eif3c, Eif3e, Eif3f, Eif4h, Eif5a, Eloc, Elp1, Elp6, Emc1, Emd, Eme1, Endog, Enox2, Eny2, Eogt, Epg5, Epm2a, Eps15l1, Erbin,
Ercc1, Ercc6, Ergic2, Esco1, Esd, Etaa1, Exd2, Exo1, Exoc1, Exoc4, Exoc5, Exog, Exosc10, Exosc2, Exosc3, Exosc6, Exosc8, Extl3, F730035M05Rik, Faah, Faap100, Fadd, Fads2, Faf2, Fahd1,
Fam133b, Fam161b, Fam174c, Fam227a, Fam3c, Fam53c, Fam98b, Fan1, Fanca, Fancc, Fancd2, Fance, Fancf, Farsb, Fbf1, Fbrsl1, Fbxl12os, Fbxl15, Fbxl3, Fbxl4, Fbxo21, Fbxo22, Fbxo36, Fbxo48, Fbxo7,
Fbxw11, Fcer1a, Fcgr2b, Fcho2, Fdxacb1, Fem1b, Fen1, Fhl4, Fis1, Fkbp14, Fkbp3, Fkbpl, Fktn, Flcn, Fli1, Flot1, Fmr1os, Fndc3a, Fntb, Foxred1, Fra10ac1, Frat1, Frmd6, Frmd8, Frs2,
Ftdc2, Fto, Ftsj3, FUT10, Fut8, Fv1, Fyco1, Fzd7, Fzr1, G3bp2, G6pdx, G730013B05Rik, Gabarap, Gabpb1, Gak, Galk2, Gar1, Gata3un, Gatb, Gbe1, Gcfc2, Gdap2, Gdi1, Gemin6, Gen1,
Get1, Gfm1, Gga3, Ggact, Ggcx, Ggnbp2, Ghdc, Gid8, Gimap9, Gins1, Gins2, Gins3, Glcci1, Glg1, Glod4, Glul, Gm10433, Gm15328, Gm15545, Gm16062, Gm19710, Gm1976, Gm20257, Gm20337, Gm20756,
Gm38431, Gm5069, Gm5113, Gm5129, Gm5464, Gm5547, Gm6034, Gm6329, Gm6787, Gm9895, Gna11, Gngt2, Gnl2, Gnpda2, Gnpnat1, Golga3, Golga7b, Gosr1, Gosr2, Gpatch2, Gpr84, Gprasp3, Grina, Grwd1, Gsdmd,
Gsk3b, Gstp1, Gstt3, Gtf2a1, Gtf2b, Gtf2f1, Gtf2f2, Gtf2ird2, Gtf3c1, Gtf3c5, Gtpbp3, Gtpbp4, Gtpbp8, Gtse1, Gusb, H2bc13, H2bc22, H2bc6, H3c7, Hadhb, Haghl, Harbi1, Haspin, Hat1, Haus3,
Havcr2, Hbb-b1, Hbb-b2, Hccs, Hcfc1r1, Hcst, Hdac10, Hdac8, Hddc3, Hdhd2, Hdlbp, Heatr1, Hells, Helz, Helz2, Hemk1, Herpud1, Hexa, Hexim1, Hexim2, Hic2, Hif1an, Higd1a, Hilpda, Hint1,
Hint3, Hira, Hmces, Hmg20a, Hmox1, Hnrnpd, Hnrnpk, Hnrnpl, Hormad2, Hoxc9, Hpf1, Hps1, Hps3, Hps5, Hs1bp3, Hs2st1, Hsd17b10, Hsd17b8, Hsf1, Hsf4, Hspa4l, Hspbp1, Hus1, Hycc2, I830077J02Rik,
Iah1, Ice2, Idh2, Idh3b, Idh3g, Idi1, Ifi47, Ifih1, Ift25, Ift52, Ighmbp2, Ikbke, Il1r1, Il27ra, Il2rg, Il4i1b, Ilf2, Impa1, Impdh2, Inf2, Ing3, Ino80b, Ino80dos, Insig1, Ints10,
Ints7, Ints9, Ipo11, Ipo7, Irak2, Irf2, Irf2bpl, Itga2b, Itgal, Itm2b, Itpripl1, Itpripl2, Itsn2, Ivd, Iws1, Jade2, Jkamp, Jmjd8, Jrk, Kansl2, Kash5, Kat5, Kat6a, Katna1, Kbtbd7,
Kbtbd8, Kcne3, Kcnk5, Kdm2b, Kdm4a, Kdm4b, Kdm5c, Kdm5d, Kdm8, Khsrp, Kif20a, Mpp1, Kif20b, Kif21b, Kif2a, Kif5b, Kifc5b, Sco1, Klc1, Klhl20, Klhl21, Klhl6, Klhl7, Kmt2c, Kmt5a, Kntc1,
Kpna1, Kpna3, Kpnb1, Kti12, Kyat1, L3mbtl2, Lamc1, Lamp2, Larp4b, Lars2, Lbr, Lcmt2, Dld, Ldlrad3, Lekr1, Lemd3, Leng1, Leng8, Letm1, Letm2, Lhpp, Lin52, Lin9, Lipe, Lman2,
Lmbrd2, Lmf1, Lmo2, Lmtk2, LOC100503496, Lpcat1, Lpin1, Lpxn, Lrch3, Lrpprc, Lrr1, Lrrc27, Lrrc51, Lsg1, Lsm11, Lsm14b, Lsm2, Lsm3, Lsm5, Lsm7, Ltbr, LTO1, Ly96, Lyl1, Lyst,
Lztfl1, Mad2l1, Mad2l2, Maff, Magoh, Maip1, Man2c1, Map2k4, Map3k2, Map3k4, Map4k2, Map7d1, Mapk1ip1, Mapk7, Mapk8ip3, Mapkapk5, Mapkbp1, Marchf7, Mast2, Matcap1, Mau2, Mbd1, Pcm1, Mbd4, Mbnl1, Mbnl3,
Mboat7, Mbtps1, Mccc1, Mcm3, Mcm3ap, Mcm8, Mcmbp, Mcrs1, Mdh2, Mdm2, Meak7, Med1, Med11, Med16, Med17, Med27, Med28, Med30, Med4, Megf8, Meis1, Melk, Mepce, Metap1, Mettl1,
Mettl15, Mettl16, Mettl18, Mettl22, Mettl3, Mettl4, Mettl6, Mfn2, Mgat5, Mgme1, Mib1, Mib2, Micu1, Micu2, Mien1, Mier1, Mindy2, Mir1893, Mir223hg, Mir3077, Mir3108, Mir330, Mir5132, Mir5133, Mir9-2,
Mirlet7i, Mirt1, Mis18a, Miso1, Mkks, Mks1, Mlst8, Mlycd, Mmgt1, Mnat1, Mocs3, Mon1b, Mospd3, Mov10, Mpg, Mphosph9, Mpp4, Mpp7, Mppe1, Mpv17l2, Mre11a, Mrgbp, Mrpl10, Mrpl11, Mrpl16,
Mrpl19, Mrpl2, Mrpl21, Mrpl24, Mrpl27, Mrpl3, Mrpl33, Mrpl35, Mrpl4, Mrpl42, Mrpl43, Mrpl46, Mrpl49, Mrpl54, Mrpl58, Mrpl9, Mrps11, Mrps14, Mrps17, Mrps18c, Mrps2, Mrps22, Mrps34, Mrps35, Mrps5,
Mrps7, Mrs2, Mrtfb, Msh2, Msh6, Msrb1, Mtbp, Mtcp1, Mtfr2, Mtif3, Mtln, Mtmr9, Mtnap1, Mto1, Mtor, Mtr, Mtrex, Mtrf1, Mtx2, Myg1, Myl12a, Myl6b, Nmi, Myo5a, Myo9a,
Mzt2, Naa16, Naa20, Naa38, Naaa, Naca, Nagk, Nans, Napa, Napg, Nat8f1, Naxe, Nbr1, Ncapg, Ncbp1, Nck1, Nckap1l, Ncoa5, Ndc1, Drg1, Ndufa10, Ndufa11, Ndufa3, Ndufa8, Ndufaf3,
Ndufaf4, Ndufaf5, Ndufb10, Ndufb11, Ndufb2, Ndufb3, Ndufb5, Ndufb7, Ndufb8, Ndufs1, Ndufs4, Ndufs8, Nedd8, Nelfa, Nemp2, Nfat5, Nfatc2ip, Nfkb1, Nfxl1, Nhej1, Nhlrc2, Nhp2, Nipa1, Nipa2, Nit1,
Nlgn2, Nlrp10, Nme4, Nme6, Nmnat1, Nmral1, Nmt2, Nnt, Nob1, Nol12, Nol7, Nol8, Nol9, Nop10, Nop16, Nop58, Nopchap1, Nr1h2, Nr1h3, Nr2c1, Nr2c2ap, Nr2f6, Nrarp, Nrbp1, Nrde2,
Nrros, Nsl1, Nsun2, Nsun6, Nt5c, Nt5m, Ntmt1, Nubp1, Nubp2, Nudcd1, Nudcd2, Nudcd3, Nudt14, Nudt5, Nufip1, Nup107, Nup133, Nup205, Nup43, Nup50, Nup62, Nup85, Nup93, Nup98, Nusap1,
Obi1, Ocel1, Odf2l, Ofd1, Oga, Ogg1, Oip5, Opa3, Opn3, Nrp, Or7e176, Orc1, Orc6, Osbpl7, Osbpl9, Otud4, Ovca2, Oxa1l, P2ry1, P2ry14, Pabir2, Paf1, Pafah1b3, Pagr1a, Paics,
Pak1ip1, Pak2, Pak4, Pals1, Pam16, Papola, Paqr4, Pard6b, Parp1, Parp10, Parp11, Parp2, Pbdc1, Pbk, Pbld2, Pbx4, Pccb, Pcgf1, Pcgf6, Pcif1, Pcsk7, Pcyt2, Pdap1, Pdcd2l, Pdcl3,
Pde12, Pdha1, Pdp2, Pdss1, Pdss2, Pdxk-ps, Peak1, Peg13, Pex19, Pex6, Pex7, Pfas, Pfdn1, Pgap3, Pgghg, Pglyrp2, Pgm2l1, Phactr4, Phc1, Phc3, Phf13, Phf14, Phf21a, Phf8, Phka2,
Phlpp1, Phospho2, Phtf1, Pi4ka, Pi4kb, Pick1, Pigbos1, Pigo, Pigp, Pigyl, Pih1d1, Pih1d2, Pik3cb, Pik3r5, Pim3, Pip5k1c, Pisd-ps2, Pitpna, Pkd1l3, Pla2g1b, Plaa, Plaat3, Plag1, Plcg1, Pld4,
Plekhm1, Plk4, Plpp7, Plscr3, Plvap, Plxna3, Pmf1, Pmpcb, Pms1, Pnkp, Pnpt1, Pnrc2, Poc1a, Pofut2, Pogk, Pola1, Pole2, Pole4, Polm, Poln, Polr1a, Rpa2, Polr2d, Polr2e, Polr2f,
Polr2h, Polr2i, Polr2j, Polr2k, Polr3b, Polr3d, Polr3f, Polr3gl, Pomt2, Pop5, Pop7, Pot1a, Pot1b, Ppa1, Ppat, Ppcs, Ppdpf, Ppie, Ppig, Ppil1, Ppil2, Ppil3, Ppp1ca, Ppp1r12a, Ppp1r12b,
Ppp1r1b, Ppp1r35, Ppp1r36dn, Ppp2r1a, Ppt1, Pqbp1, Prag1, Prcc, Prdm4, Prdx1, Prepl, Prim1, Prkaa1, Prkag2, Prkar1a, Prkcsh, Prkdc, Prmt7, Prnp, Prpf18, Prpsap2, Prr13, Prr14, Prr14l, Psma4,
Psma7, Psmb2, Psmb3, Psmb7, Psmc6, Psmd1, Psmd10, Psmd12, Psmd6, Psmg1, Psmg2, Psmg3, Pstk, Ptdss1, Tep1, Ptges3l, Ptpn3, Ptpn7, Ptpra, Lars1, Ptrh2, Ptrhd1, Pts, Purg, Pycr3,
Pyroxd1, Pyroxd2, Qpctl, Qrich1, Qtrt1, R3hcc1l, RAB1, Rab10os, Rab11fip2, Rab1b, Rab23, Rab2a, Rab2b, Rab4b, Rabepk, Rabif, Rabl3, Rad23a, Rad9a, Rad9b, Radx, Ralgapb, Ralgps1, Raly, Ranbp6,
Rangap1, Rasal2, Raver1, Rbck1, Rbm10, Rbm14, Rbm15, Rbm18, Rbm22, Rbm3os, Rbm48, Rbsn, Rc3h2, Rccd1, Pan2, Relch, Retsat, Rexo1, Rexo4, Rfc3, Rgs1, Rgs18, Rgs19, Rhag, Rhobtb2,
Ring1, Rint1, Riok1, Riok2, Ripk3, Rmi1, Rnaseh2b, Rnaseh2c, Rnf103, Rnf111, Rnf138, Rnf141, Rnf149, Rnf169, Rnf17, Rnf2, Rnf25, Rnpc3, Rnu12, Rp9, Rpe, Rpl34, Rpl34-ps1, Rpl35a, Rpl36al,
Rpl9, Rpn2, Rpp14, Rpp21, Rpp25l, Rprd2, Rps14, Rps15a, Rps23, Rps26, Rps27, Rps27rt, Rptor, Rrp12, Rrp1b, Rrp36, Rsbn1, Rsl1d1, Rsrc1, Rsrc2, Rsrp1, Rtcb, Rtel1, Rttn, Rufy1,
Runx3, Rwdd2b, Rwdd3, Rwdd4a, Rybp, S100pbp, Saal1, Sae1, Safb2, Sap18b, Sap30bp, Sars2, Sbno1, Sbno2, Scamp2, Scamp4, Scd2, Scfd1, Sco2, Scrn2, Sdad1, Sdf2, Sdf4, Sdha, Sdhaf4,
Sdhc, Sec11a, Sec13, Sec22b, Sec24b, Sec24c, Sec61a2, Sec61b, Sec61g, Selenoo, Selenow, Sem1, Senp3, Senp5, Senp8, Sepsecs, Serf1, Serpinb6a, Setd2, Setd4, Setmar, Sf3a3, Sf3b6, Sfswap, Sgf29,
Shank3, Shc1, Shcbp1l, Shoc2, Sigmar1, Sike1, Sipa1l1, Sirt6, Ska3, Skp1, Slc15a4, Slc16a13, Slc16a6, Rfc1, Slc22a3, Slc25a14, Slc25a17, Slc25a21, Slc25a44, Slc25a46, Slc25a53, Slc33a2, Slc35a2, Slc35a4, Slc35b1,
Slc35b2, Slc35b3, Slc35e2, Slc35g1, Slc38a9, Slc39a6, Slc41a1, Slc4a1ap, Rft1, Slc52a2, Slc66a3, Slc71a2, Slc75a1, Slc7a11, Slc7a7, Slc9a9, Slc9d1, Slf1, Slfn8, Slirp, Slu7, Slx4ip, Smarcad1, Smarcd1, Smc3, Smco2,
Smim11, Smim26, Smim30, Smim7, Smu1, Smyd3, Snapin, Snhg7, Snip1, Snora26, Snord15a, Snord55, Snord58b, Snord68, Snrnp200, Snrnp35, Snrnp48, Snrnp70, Snrpd1, Snrpe, Snw1, Snx12, Snx15, Snx16, Snx17,
Snx33, Acat2, Spag1, Spart, Spata17, Spata2, Spc24, Spcs1, Spcs2, Spdyaos, Spdye4b, Specc1l, Spin1, Spmip4, Spopl, Sppl2a, Spr, Spred2, Sprtn, Spry4, Spsb2, Srpk2, Srpra, Srprb, Srrd,
Srsf1, Srsf7, Srxn1, Ss18l2, Ssh2, Ssr3, Ssu72, St6galnac4, Stab2, Stard4, Stat2, Stau2, Stk11ip, Stk17b, Stk36, Stkld1, Stoml2, Stx5a, Stxbp2, Stxbp5, Sub1, Suclg1, Suds3, Sugp1, Sugp2,
Sumo1, Supt20, Supt6, Supt7l, Susd1, Syap1, Syk, Syncrip, T2, Tab3, Tacc3, Taco1, Taf3, Taf4, Taf7, Taf8, Taf9, Taok3, Tap1, Tarbp1, Tars3, Tasl, Tbc1d25, Tbcb, Tbcd,
Tbce, Tbl3, Tceanc2, Tcerg1, Tcf25, Tcp1, Tedc2, Tefm, Telo2, Ten1, Polk, Tent4b, Terc, Tesmin, Tex10, Tex22, Tfam, Tfpt, Tgfbrap1, Tgoln1, Thap4, Thap7, Thg1l, Thoc1, Thoc3,
Thoc6, Thtpa, Tial1, Ticrr, Tigit, Timm10b, Timm22, Timm44, Tinf2, Tiparp, Tjap1, Tm9sf4, Tmcc2, Tmem127, Tmem135, Tmem14a, Tmem168, Tmem170b, Tmem18, Tmem185b, Tmem209, Tmem216, Tmem217, Tmem234, Tmem237,
Tmem242, Tmem258, Tmem260, Tmem40, Tmem42, Tmem43, Tmem59, Tmem68, Tmem70, Tmem71, Tmem87b, Tmub2, Tmx2, Tnfrsf18, Tnfsf9, Tnip3, Tnpo3, Tnrc6a, Tnrc6c, Tob1, Toe1, Tom1, Tomm22, Tomm40, Tonsl,
Top2a, Top2b, Top3b, Topors, Tor1b, Tox4, Tpd52l2, Tpgs1, Tpgs2, Tpr, Tra2a, Traf3ip2, Trappc11, Trappc13, Trappc4, Treml2, Triap1, Trib1, Trim16, Trim23, Trim25, Trim27, Trim28, Trim34a, Trim41,
Trip11, Trip4, Trit1, Trmt10c, Trmt11, Trp53bp2, Trp53i13, Trpc2, Trpt1, Trub1, Tsacc, Tsc1, Tsn, Tsnaxip1, Tsr2, Tstd2, Ttc1, Ttc32, Ttc33, Ttc4, Ttc5, Ttc9c, Ttf1, Ttll13, Ttyh3,
Tuba1a, Tubd1, Tubgcp3, Tubgcp5, Txlna, Txlng, Txn2, Tyw3, Tyw5, Tzmp1, Uba2, Uba6, Ubap2, Ube2d-ps, Ube2d2a, Ube2d3, Ube2e3, Ube2m, Ube3b, Ube3c, Ube3d, Ube4b, Ubiad1, Ubqln2, Ubr3,
Ubr7, Ubtd2, Ubxn2a, Ubxn6, Ubxn8, Uchl3, Ufd1, Ufm1, Ufsp1, Ulk2, Upf3a, Uqcc1, Uqcrfs1, Urgcp, Urod, Uros, Usp1, Usp10, Usp18, Usp3, Usp31, Usp38, Usp40, Utp14a, Utp20,
Utp3, Utp6, Uty, Uvrag, Uxs1, Uxt, Vamp2, Vamp3, Vash2, Vbp1, Vcf2, Vcpip1, Vezt, Vhl, Vkorc1, Vma22, Vps13a, Vps13c, Vps25, Vps33a, Vps36, Vps37c, Vps4a, Vps51, Vps54,
Vrk1, Vrk2, Vrk3, Vta1, Vti1b, Vwa7, Vwa8, Wac, Washc4, Wdfy3, Wdr18, Wdr38, Wdr41, Wdr44, Wdr53, Wdr7, Wdr74, Wdr76, Wdr82, Wdr91, Wdsub1, Whr1, Wipi2, Wnk1, Wrap73,
Wsb1, Wwox, Xpa, Xrcc2, Xrcc5, Ybey, Yeats2, Yipf4, Yju2, Ypel2, Yrdc, Ythdc1, Ythdc2, Ywhab, Ywhaq, Zbed5-ps, Zbtb21, Zbtb22, Zbtb3, Zbtb45, Zbtb48, Zc3h11a, Zc3h12a, Zc3h13, Zc3h18,
Zc3hc1, Zcchc17, Zcchc3, Zdhhc1, Zdhhc6, Zdhhc7, Zeb2os, Zfand5, Zfat, Zfp1008, Zfp101, Zfp110, Zfp113, Zfp12, Zfp13, Zfp142, Zfp229, Zfp248, Zfp251, Zfp26, Zfp260, Zfp266, Zfp3, Zfp317, Zfp319,
Zfp322a, Zfp346, Zfp383, Zfp386, Zfp389, Zfp397, Zfp40, Zfp407, Zfp410, Zfp414, Zfp446, Zfp456, Zfp457, Zfp472, Zfp473, Zfp51, Zfp512, Zfp523, Zfp53, Zfp54, Zfp563, Zfp568, Zfp593, Zfp60, Zfp605,
Zfp607b, Zfp61, Zfp644, Zfp688, Zfp709, Zfp712, Zfp715, Zfp747, Zfp748, Zfp763, Zfp764l1, Zfp770, Zfp808, Zfp809, Zfp81, Zfp85, Zfp850, Zfp866, Zfp868, Zfp871, Zfp873, Zfp882, Zfp930, Zfp935, Zfp940,
Zfp945, Zfp948, Zfp952, Zfp953, Zfp958, Zfp963, Zfp974, Zfyve16, Zhx1, Zkscan14, Zkscan6, Zmat2, Zmynd12, Zng1, Znhit3, Znrf3, Zranb3, Zscan26, Zswim8, Zswim9, Zup1, Zwilch

Gene list: H3K27ac MEL cell line mm9
